Organism: Xenopus laevis
Source: Alliance of Genome Resources disease annotations
Evidence codes: IEA electronic annotation

Associated genes (1):
- ndufaf5.L (NADH:ubiquinone oxidoreductase complex assembly factor 5 L homeolog): implicated via orthology, IEA based on NDUFAF5 (Hsa)

Disease: nuclear type mitochondrial complex I deficiency 16
A nuclear type mitochondrial complex I deficiency that has material basis in homozygous or compound heterozygous mutation in the NDUFAF5 gene on chromosome 20p12.1.
Identifier: DOID:0112096
Synonyms: MC1DN16; NDUFAF5-RELATED CONDITION
Parent terms: is a autosomal recessive disease; is a nuclear type mitochondrial complex I deficiency
